Set: Glandular Epithelial cell - Uterus
Species: Homo sapiens
Database: Enrichr library HuBMAP ASCTplusB augmented 2022
Set type: marker genes of a cell type
Resource: https://hubmapconsortium.github.io/ccf-asct-reporter/

Genes (104):
AC006326.3, AC007064.25, AC008427.2, AC009494.3, AC055733.1, AC254560.1, ADH5P2, ASS1P5, CTD-2014B16.2, CTD-2090I13.3, CTD-2139B15.1, CTD-2207O23.10, CTD-2269E23.2, CTD-2314B22.2, CXCL8, CYCSP32, CYP4F34P, DNM1P24, DRD5P1, DUX4L46, DUXAP3, EIF4BP9, EPCAM, ERHP1, FTLP5,
GFRA4, GPR152, GPR32P1, GSTM2P1, GSTM5P1, HLA-DPA2, HNRNPA1P32, HNRNPA3P13, HNRNPA3P2, IL31, IL36A, IMMP1LP2, KB-1090H4.2, KRT18P65, KRT18P9, KRT35, KRT76, NACAP7, NIFKP1, NIFKP9, OR6S1, PAEP, PPIAL4F, PPIAP25, PTGES3P3,
PTMAP6, RAC1P4, REG3A, RHBDF1P1, RP1-140K8.3, RP1-191J18.65, RP1-228H13.2, RP1-32I10.11, RP11-106M7.4, RP11-124D9.1, RP11-126F18.2, RP11-158I3.1, RP11-193H5.2, RP11-218F4.2, RP11-26H16.4, RP11-296L22.7, RP11-316E14.2, RP11-322N21.2, RP11-3D23.1, RP11-407N17.2, RP11-438P9.1, RP11-444B24.2, RP11-460N20.3, RP11-468N14.1, RP11-481A20.8,
RP11-507K13.4, RP11-511B23.4, RP11-533K9.3, RP11-551G24.3, RP11-561B11.1, RP11-58A17.2, RP11-69M1.3, RP11-69M1.4, RP11-707O23.5, RP13-672B3.2, RP3-389A20.2, RP3-393B19.1, RPL36AP39, RPL5P28, RPL6P30, RPL7AP56, RPL8P2, SCGB2A2, SNRPGP2, SPPL2C, SPRR2E, TBC1D3P6, TEDDM2P, TPM3P8, UBFD1P1,
UGT2B10, UNC93B6, WBP1LP7, ZNF402P
